Set: delayed heart development
Species: Mus musculus (genes given as human orthologs)
Database: Harmonizome dataset MPO Gene-Phenotype Associations
Description: late onset of the induction and/or differentiation of the heart (Mammalian Phenotype Ontology, MP_0012082)
Link: http://www.informatics.jax.org/searches/Phat.cgi?id=MP:0012082
Set type: phenotype
Association: gene-phenotype associations from phenotyping studies of knockout mice
Measurement: association by various assays depending on phenotype

Genes (15):
ACTC1, ADAM10, ANGPT1, BMP2, CDH5, CFLAR, EP300, FOXA2, NODAL, PTK2, RYR1, SMAD5, TBXT, VCL, VEGFA
